desmosome maintenance
Danio rerio, Gene Ontology annotations

The maintenance of a desmosome. A desmosome is a patch-like intercellular junctions found in vertebrate tissues, consisting of parallel zones of two cell membranes, separated by an interspace of 25-35 nm, and having dense fibrillar plaques in the subjacent cytoplasm.

Identifier: GO:0002160
Parent terms: is a desmosome organization; is a cell-cell junction maintenance
Aspect: biological process
Evidence codes: IMP mutant phenotype

Genes annotated directly (1):
- jupa (junction plakoglobin a): involved in, IMP PMID:19101534
